GO term: exodeoxyribonuclease VII activity
Species: Escherichia coli K-12
Database: Gene Ontology annotations
Description: Catalysis of the exonucleolytic cleavage in either 5' to 3' or 3' to 5' direction to yield 5'-phosphomononucleotides.
Identifier: GO:0008855
Parent terms: is a DNA exonuclease activity, producing 5'-phosphomonoesters
Aspect: molecular function
Evidence codes: EXP inferred from experiment; IBA biological aspect of ancestor; IDA direct assay; IEA electronic annotation; IMP mutant phenotype

Genes annotated directly (2):
- xseA (exodeoxyribonuclease VII subunit XseA): enables, EXP PMID:22718974; EXP PMID:4602029; EXP PMID:4602030; IEA
- xseB (exodeoxyribonuclease VII subunit XseB): enables, EXP PMID:22718974; EXP PMID:4602029; EXP PMID:4602030; IMP PMID:6350262; 2 more

Complexes and other annotated entities (1):
- Exodeoxyribonuclease VII complex: enables, IDA PMID:6284744
